# axoneme assembly

Organism: Homo sapiens
Source: Harmonizome dataset GO Biological Process Annotations 2023
Set type: biological process
Association: gene-biological process associations from curated gene annotations
Measurement: association by literature curation

The assembly and organization of an axoneme, the bundle of microtubules and associated proteins that forms the core of cilia (also called flagella) in eukaryotic cells and is responsible for their movements. (Gene Ontology, GO_0035082)

Genes (42):
CCDC39, CCDC40, CFAP206, CFAP46, CFAP74, CFAP91, CRNN, DNAAF1, DNAAF10, DNAAF11, DNAAF19, DNAAF2, DNAAF3, DNAAF6, DNAI4, DNAJB13, DRC2, DRC4, FOXJ1, HOATZ, HYDIN, IFT56, JHY, LRGUK, LRRC43,
PIERCE1, PIERCE2, RP1, RP1L1, RSPH1, RSPH4A, RSPH6A, RSPH9, SPACA9, SPAG1, SPAG16, SPAG17, SPEF1, STK36, TOGARAM1, TTC12, TTLL3

Link: http://amigo.geneontology.org/amigo/term/GO_0035082
